Organism: Caenorhabditis elegans
Source: WormEnrichr library Coexpression Predicted GO Biological Process 2018
Set type: genes predicted for the term from their co-expression with genes already linked to it

Genes (200):
frm-3 snn-1 gar-3 npr-27 acr-19 tbc-8 tag-180 npr-16 unc-104 glr-5 mec-4 rbc-1 unc-31 klu-1 dgk-1 cccp-1 cab-1 cpna-4 slo-2 glc-3 unc-2 qui-1 olrn-1 sng-1 dop-5
mapk-15 lin-59 trk-1 tbc-16 unc-47 acy-1 dyn-1 cpna-5 dyc-1 twnk-1 lgc-50 flp-9 gpcp-1 K09E9.4 aat-5 mec-18 rimb-1 unc-58 tax-6 marc-5 jph-1 egl-21 cha-1 unc-9 kcc-2
lron-14 K11H12.9 aex-3 lgc-39 rga-6 unc-14 tpa-1 kin-2 cdk-14 acy-2 unc-77 eat-4 npr-3 nlp-14 dop-3 lgc-46 dop-6 scd-2 lgc-57 lin-14 hda-4 twk-17 unc-53 stn-1 unc-49
grk-2 gar-2 sol-1 tmc-1 jac-1 npr-18 unc-73 glr-1 jnk-1 egl-19 unc-80 ccb-1 avr-14 saeg-1 mca-3 sbt-1 syg-1 gbb-2 plc-1 twk-43 amt-3 cdka-1 egl-3 unc-43 dlk-1
rpm-1 F54C9.7 unc-10 lgc-30 feh-1 snt-4 gar-1 ckr-2 trp-1 kin-1 syd-1 ser-3 mgl-2 pag-3 nca-2 egl-36 unc-7 zfh-2 M03C11.1 gpa-3 slo-1 lgc-58 madd-4 unc-70 aex-6
pde-3 gbb-1 egl-10 flp-1 dop-1 twk-7 dkf-2 unc-25 ida-1 unc-41 F10E7.9 unc-36 ncx-4 mec-1 twk-39 trp-2 rab-3 abts-3 ceh-24 ubc-17 lin-2 gpa-7 che-12 unc-44 pkc-1
dop-2 pdfr-1 F21D12.3 daf-37 kcnl-2 pde-1 daf-5 unc-17 sulp-1 ubc-21 cal-4 ptl-1 snt-1 egl-47 unc-13 nhr-6 tyra-3 che-3 ckk-1 exc-7 hif-1 ptp-3 cfi-1 unc-103 camt-1
plx-2 cmk-1 B0198.3 sad-1 pac-1 egl-2 glr-3 clip-1 pde-4 unc-79 mgl-3 kin-29 cho-1 rbf-1 unc-16 unc-18 egl-8 gnrr-4 gcy-28 cca-1 lad-2 lgc-56 bug-1 unc-64 tom-1

Set: vesicle-mediated transport in synapse (GO:0099003)
